# HP_ABNORMAL_THORACIC_SPINE_MORPHOLOGY

Organism: Homo sapiens
Source: MSigDB 2026.2.Hs, Human Phenotype Ontology

Abnormal thoracic spine morphology. An abnormality of the thoracic vertebral column. [https://orcid.org/0000-0002-0736-9199]

Members (112):
- RYR1 (ryanodine receptor 1)
- PLOD1 (procollagen-lysine,2-oxoglutarate 5-dioxygenase 1)
- TRAPPC2 (trafficking protein particle complex subunit 2)
- BAG3 (BAG cochaperone 3)
- GTF2E2 (general transcription factor IIE subunit 2)
- SERPINH1 (serpin family H member 1)
- CYP27A1 (cytochrome P450 family 27 subfamily A member 1)
- WDR81 (WD repeat domain 81)
- SLC26A2 (solute carrier family 26 member 2)
- PEX5 (peroxisomal biogenesis factor 5)
- PIK3C2A (phosphatidylinositol-4-phosphate 3-kinase catalytic subunit type 2 alpha)
- SCN4A (sodium voltage-gated channel alpha subunit 4)
- DBR1 (debranching RNA lariats 1)
- PIK3R2 (phosphoinositide-3-kinase regulatory subunit 2)
- TONSL (tonsoku like, DNA repair protein)
- KDM6B (lysine demethylase 6B)
- SGCA (sarcoglycan alpha)
- SMARCAL1 (SNF2 related chromatin remodeling annealing helicase 1)
- TRPV4 (transient receptor potential cation channel subfamily V member 4)
- AARS1 (alanyl-tRNA synthetase 1)
- FGFR3 (fibroblast growth factor receptor 3)
- VPS13B (vacuolar protein sorting 13 homolog B)
- FLNB (filamin B)
- PYCR2 (pyrroline-5-carboxylate reductase 2)
- ADAMTS15 (ADAM metallopeptidase with thrombospondin type 1 motif 15)
- SPRTN (SprT-like N-terminal domain)
- MARK2 (microtubule affinity regulating kinase 2)
- LHX3 (LIM homeobox 3)
- CDH11 (cadherin 11)
- GBA1 (glucosylceramidase beta 1)
- TUBB3 (tubulin beta 3 class III)
- NPR2 (natriuretic peptide receptor 2)
- KY (kyphoscoliosis peptidase)
- NEK9 (NIMA related kinase 9)
- RMP64 (ribonuclease MRP subunit p64)
- AP1G1 (adaptor related protein complex 1 subunit gamma 1)
- FBXO28 (F-box protein 28)
- KDM6A (lysine demethylase 6A)
- RAB3GAP2 (RAB3 GTPase activating non-catalytic protein subunit 2)
- MPLKIP (M-phase specific PLK1 interacting protein)
- ZFX (zinc finger protein X-linked)
- ERCC3 (ERCC excision repair 3, TFIIH core complex helicase subunit)
- GNPTAB (N-acetylglucosamine-1-phosphate transferase subunits alpha and beta)
- AEBP1 (AE binding protein 1)
- GTF2H5 (general transcription factor IIH subunit 5)
- MAN2B1 (mannosidase alpha class 2B member 1)
- NARS1 (asparaginyl-tRNA synthetase 1)
- XYLT2 (xylosyltransferase 2)
- LMNA (lamin A/C)
- NFIX (nuclear factor I X)
- PUF60 (poly(U) binding splicing factor 60)
- RAB5IF (RAB5 interacting factor)
- EXTL3 (exostosin like glycosyltransferase 3)
- TRA2B (transformer 2 beta homolog)
- TBX5 (T-box transcription factor 5)
- MED12L (mediator complex subunit 12L)
- ITCH (itchy E3 ubiquitin protein ligase)
- ALMS1 (ALMS1 centrosome and basal body associated protein)
- GNS (glucosamine (N-acetyl)-6-sulfatase)
- NOTCH3 (notch receptor 3)
- CARS1 (cysteinyl-tRNA synthetase 1)
- GLB1 (galactosidase beta 1)
- MYH7 (myosin heavy chain 7)
- CUL7 (cullin 7)
- GUSB (glucuronidase beta)
- COL2A1 (collagen type II alpha 1 chain)
- ERCC2 (ERCC excision repair 2, TFIIH core complex helicase subunit)
- VPS33A (VPS33A core subunit of CORVET and HOPS complexes)
- HECTD4 (HECT domain E3 ubiquitin protein ligase 4)
- ACTA1 (actin alpha 1, skeletal muscle)
- PRKG2 (protein kinase cGMP-dependent 2)
- MSL2 (MSL complex subunit 2)
- DES (desmin)
- NKX3-2 (NK3 homeobox 2)
- SRD5A3 (steroid 5 alpha-reductase 3)
- AMER1 (APC membrane recruitment protein 1)
- ERLIN1 (ER lipid raft associated 1)
- ANKRD11 (ankyrin repeat domain 11)
- KIF22 (kinesin family member 22)
- DMRT2 (doublesex and mab-3 related transcription factor 2)
- DYM (dymeclin)
- KMT2D (lysine methyltransferase 2D)
- MTRFR (mitochondrial translation release factor in rescue)
- ADGRG6 (adhesion G protein-coupled receptor G6)
- DMD (dystrophin)
- IARS2 (isoleucyl-tRNA synthetase 2, mitochondrial)
- PHF8 (PHD finger protein 8)
- MYPN (myopalladin)
- PLK4 (polo like kinase 4)
- TARS1 (threonyl-tRNA synthetase 1)
- SOX5 (SRY-box transcription factor 5)
- SLC13A1 (solute carrier family 13 member 1)
- RMRP (RNA component of mitochondrial RNA processing endoribonuclease)
- TPM2 (tropomyosin 2)
- COG1 (component of oligomeric golgi complex 1)
- TPM3 (tropomyosin 3)
- SC5D (sterol-C5-desaturase)
- LBR (lamin B receptor)
- MGAT2 (alpha-1,6-mannosyl-glycoprotein 2-beta-N-acetylglucosaminyltransferase)
- FLI1 (Fli-1 proto-oncogene, ETS transcription factor)
- PCGF2 (polycomb group ring finger 2)
- AIFM1 (apoptosis inducing factor mitochondria associated 1)
- ALDH3A2 (aldehyde dehydrogenase 3 family member A2)
- MOGS (mannosyl-oligosaccharide glucosidase)
- POP1 (POP1 ribonuclease P/MRP subunit)
- HINT1 (histidine triad nucleotide binding protein 1)
- SOX9 (SRY-box transcription factor 9)
- ZMPSTE24 (zinc metallopeptidase STE24)
- CCN6 (cellular communication network factor 6)
- RBBP8 (RB binding protein 8, endonuclease)
- RNF113A (ring finger protein 113A)
- GDF3 (growth differentiation factor 3)

Exact source: HP:0100711
